Organism: Mus musculus
Source: Alliance of Genome Resources disease annotations
Evidence codes: IEA electronic annotation

Associated genes (1):
- Egln1 (egl-9 family hypoxia-inducible factor 1): implicated via orthology, IEA based on EGLN1 (Hsa)

Disease: familial erythrocytosis 3
A primary polycythemia that has material basis in heterozygous mutation in the EGLN1 gene on chromosome 1q42.
Identifier: DOID:0080338
Synonyms: ECYT3; EGLN1-RELATED CONDITION; GLRA2-RELATED CONDITION
Parent terms: is a autosomal dominant disease; is a primary polycythemia
